Organism: Homo sapiens
Source: Probes & Drugs

Targets (21):
- AANAT (aralkylamine N-acetyltransferase): inhibitor
- ACAT1 (acetyl-CoA acetyltransferase 1): inhibitor
- CAT (catalase): inhibitor
- CRYZ (crystallin zeta): inhibitor
- CYP17A1 (cytochrome P450 family 17 subfamily A member 1): inhibitor
- CYP1A1 (cytochrome P450 family 1 subfamily A member 1): inhibitor
- CYP1A2 (cytochrome P450 family 1 subfamily A member 2): inhibitor
- CYP1B1 (cytochrome P450 family 1 subfamily B member 1): inhibitor
- CYP2D6 (cytochrome P450 family 2 subfamily D member 6 (gene/pseudogene)): substrate, inhibitor
- CYP3A5 (cytochrome P450 family 3 subfamily A member 5): inhibitor
- CYP3A7 (cytochrome P450 family 3 subfamily A member 7): inhibitor
- FAAH (fatty acid amide hydrolase): inducer, inhibitor
- GPR12 (G protein-coupled receptor 12): inverse agonist
- GPX1 (glutathione peroxidase 1): stimulator
- GSR (glutathione-disulfide reductase): stimulator
- HMGCR (3-hydroxy-3-methylglutaryl-CoA reductase): stimulator
- IDO1 (indoleamine 2,3-dioxygenase 1): inhibitor
- NAAA (N-acylethanolamine acid amidase): inhibitor
- PTGS1 (prostaglandin-endoperoxide synthase 1): inhibitor
- PTGS2 (prostaglandin-endoperoxide synthase 2): inhibitor
- SOD1 (superoxide dismutase 1): inhibitor

Compound: NABIXIMOLS
